Serine/threonine-protein kinase (STK)
Therapeutic Target Database, clinical trial target



Drugs by highest clinical status
Phase 2: BBI503 (inhibitor)
